Organism: Homo sapiens
Source: DISEASES (Jensen lab), knowledge channel; confidence from 1 to 5

Genes annotated directly: confidence 4, UniProtKB-KW (30):
- CD59 (CD59 molecule (CD59 blood group))
- LPIN2 (lipin 2)
- BPGM (bisphosphoglycerate mutase)
- KCNE5 (potassium voltage-gated channel subfamily E regulatory subunit 5)
- RHAG (Rh associated glycoprotein)
- HBA1 (hemoglobin subunit alpha 1)
- PGK1 (phosphoglycerate kinase 1)
- SLC2A1 (solute carrier family 2 member 1)
- CPOX (coproporphyrinogen oxidase)
- SLC19A1 (solute carrier family 19 member 1)
- ALDOA (aldolase, fructose-bisphosphate A)
- AMMECR1 (AMMECR nuclear protein 1)
- ADA (adenosine deaminase)
- TPI1 (triosephosphate isomerase 1)
- AK1 (adenylate kinase 1)
- EPB41 (erythrocyte membrane protein band 4.1)
- GCLC (glutamate-cysteine ligase catalytic subunit)
- GSS (glutathione synthetase)
- G6PD (glucose-6-phosphate dehydrogenase)
- VPS4A (vacuolar protein sorting 4 homolog A)
- KCNN4 (potassium calcium-activated channel subfamily N member 4)
- GATA1 (GATA binding protein 1)
- ACSL4 (acyl-CoA synthetase long chain family member 4)
- PIEZO1 (piezo type mechanosensitive ion channel component 1 (Er blood group))
- HBA2 (hemoglobin subunit alpha 2)
- HK1 (hexokinase 1)
- GPI (glucose-6-phosphate isomerase)
- HBB (hemoglobin subunit beta)
- ATP11C (ATPase phospholipid transporting 11C (ATP11C blood group))
- GSR (glutathione-disulfide reductase)

Genes annotated directly: confidence 5, MedlinePlus | confidence 4, UniProtKB-KW (12):
- ANK1 (ankyrin 1)
- CDAN1 (codanin 1)
- CDIN1 (CDAN1 interacting nuclease 1)
- EPB42 (erythrocyte membrane protein band 4.2)
- KIF23 (kinesin family member 23)
- KLF1 (KLF transcription factor 1)
- PKLR (pyruvate kinase L/R)
- RACGAP1 (Rac GTPase activating protein 1)
- SEC23B (SEC23 homolog B, COPII component)
- SLC4A1 (solute carrier family 4 member 1 (Diego blood group))
- SPTA1 (spectrin alpha, erythrocytic 1)
- SPTB (spectrin beta, erythrocytic)

Further genes annotated to more specific terms (2):
- ATRX (ATRX chromatin remodeler)
- LBR (lamin B receptor)

Term: congenital hemolytic anemia
Hemolytic anemia due to various intrinsic defects of the erythrocyte.
Identifier: DOID:589
Synonyms: ANEMIA, NEONATAL HEMOLYTIC, FATAL AND NEAR-FATAL; congenital hemolytic anaemia; congenital hemolytic anemias; FAMILIAL HEMOLYTIC ANEMIA; hereditary hemolytic anaemia; Hereditary Hemolytic Anemia
Parent terms: is a physical disorder; is a hemolytic anemia
Child terms with annotated genes: hereditary spherocytosis (5); congenital dyserythropoietic anemia (9); hereditary elliptocytosis (8); hemoglobinopathy (6); congenital nonspherocytic hemolytic anemia (2); glucosephosphate dehydrogenase deficiency (1)
